Organism: Homo sapiens
Source: ChEA3, Enrichr query co-occurrence library
Content: the 300 genes that most often appear with the factor in gene lists submitted for enrichment analysis

Co-occurring genes (299):
EGR1, FOS, JUN, DUSP12, CDKN1A, JUNB, FOSB, ZFP36, BHLHE40, GADD45B, CCN1, PPP1R15A, MAFF, KLF6, KLF4, NR4A1, BTG2, IER3, GADD45A, DUSP5, CXCL10, EGR2, TNFAIP3, PTGS2, DDIT4,
GDF15, SOCS3, HMOX1, THBS1, MYC, SERPINE1, NFKBIA, SGK1, DDIT3, RGS2, CSRNP1, CEBPB, ADM, NFIL3, PMAIP1, HBEGF, NR4A2, DUSP6, CXCL2, RHOB, CCL2, FOSL2, TXNIP, CCN2, HOOK2,
VEGFA, TNFRSF12A, SLC38A1, ICAM1, PHLDA1, IRF1, NFKBIZ, TRIB3, ADAMTS1, TRIB1, NR4A3, LGALS3, GEM, MT2A, CD44, IER2, PLAUR, EMP1, ANXA1, CXXC1, CHAC1, PLK2, ERRFI1, IL6, SLC7A11,
AURKB, KLF2, CXCR4, RND3, ID1, HSPB1, FN1, VIM, NDRG1, IL1B, LONP1, IFIT3, TSC22D3, FOSL1, GADD45G, JUND, EGR3, CEBPD, IFRD1, IRS2, VSIG2, IER5, ID3, ID2, ASNS,
BCL6, NUPR1, BTG1, BIRC3, NCOA3, IFITM3, ETS2, TINAGL1, ANXA2, HSPA1A, CNTN1, GBP2, KLF10, CD83, MTHFD2, TGM2, NIBAN1, SDC4, GPNMB, CXCL1, ISG15, IFIT2, IRF7, CCND1, DLEC1,
STAT1, DUSP4, CLU, INSIG1, RSAD2, BCL3, RGS16, TGIF1, CITED2, MCL1, HERPUD1, NAMPT, EDN1, CXCL8, RGS1, DDR2, ISG20, IGFBP3, ZFP36L1, GATD3, C3, IFIT1, PLIN2, TGFBI, SLC7A5,
MAFB, PFKFB3, PLAU, TIPARP, STC2, LGALS1, PXDN, ANXA3, PRNP, TIMP1, COL1A1, SIK1, PLK3, TNFAIP2, AKAP12, SLC2A1, TUBB6, CSTB, S100A6, CTSS, SLC3A2, CYP1B1, SLC2A3, MAP3K8, SQSTM1,
SERPINB8, ANGPTL4, RCAN1, DNAJB1, INHBA, HSPA5, LIF, UPP1, CD68, PDK4, OASL, HSPA1B, B2M, CD74, CCL5, NEDD9, ABCA1, DUSP2, AREG, LMNA, PSAT1, LGALS3BP, SOCS2, LCN2, TIMP3,
CD55, DUSP10, ATF4, AHNAK, CD14, SESN2, CD9, CAV1, MXD1, LDLR, APOE, COLEC11, S100A10, CCND2, GSN, RELB, SERTAD1, PGAP3, SMIM29, ITM2C, SERPINE2, EPHA2, KRT18, GCH1, G0S2,
TAGLN2, RASD1, S100A4, ACTA2, RUNX1, ARID5A, IL1RN, ETS1, IFI44, LRIG1, PTP4A3, RGCC, LPL, SPARC, CSF1, PRDM1, PDE4B, BAG3, SLC38A2, NFKB2, H1-2, SOD2, KLF9, CA2, S100A8,
ATP1B1, HSPH1, SLC25A21, FABP5P1, CXCL3, HSPB8, USP18, TENT5A, TAGLN, VCAN, RRAD, LITAF, GLUL, GPX3, IFIH1, FHL2, TNC, OAS2, CD274, IFITM1, CAPG, IRF8, FST, THBD, NOL3,
PTX3, ARRDC3, TFRC, EPAS1, DHRS3, BASP1, SPHK1, RRM2, ARID5B, ZC3H12A, TOP2A, SMAD7, ADRB2, PTGER4, BMP2, HSPA8, FASN, XBP1P1, LGALS13, STAT3, CD36, SRGN, FTH1, HSP90AA1

Transcription factor: ATF3 (activating transcription factor 3)
